GO term: MAPK cascade
Species: Sus scrofa
Database: Gene Ontology annotations
Description: An intracellular protein kinase cascade containing at least a MAP kinase (MAPK). It starts with the activation of a MAP3K, and the consecutive activation of a MPK2K and a MAPK. The cascade can also contain an additional tier: the upstream MAP4K. The kinases in each tier phosphorylate and activate the kinase in the downstream tier to transmit a signal within a cell.
Identifier: GO:0000165
Synonyms: MAP kinase cascade; MAP kinase kinase kinase cascade; MAPK signal transduction; MAPKKK cascade; mitogen-activated protein kinase cascade
Parent terms: is a intracellular signaling cassette
Child terms with annotated genes: JNK cascade (20); p38MAPK cascade (8); stress-activated MAPK cascade (8); ERK1 and ERK2 cascade (12)
Aspect: biological process
Evidence codes: IBA biological aspect of ancestor; IDA direct assay; IEA electronic annotation; IMP mutant phenotype; ISS sequence or structural similarity

Genes annotated directly (6):
- MAP2K1 (mitogen-activated protein kinase kinase 1): involved in, IBA; IEA
- MEF2C (myocyte enhancer factor 2C): involved in, ISS
- MOS (MOS proto-oncogene, serine/threonine kinase): involved in, IMP PMID:19550110; ISS
- MYC (MYC proto-oncogene, bHLH transcription factor): involved in, IEA; ISS
- SLC11A1 (solute carrier family 11 member 1): acts upstream of or within, IDA PMID:10678911
- TAOK3 (TAO kinase 3): involved in, IBA; IEA

Genes annotated directly: involved in, IEA (52):
- ATF2 (activating transcription factor 2)
- EDN1 (endothelin 1)
- F1SCI4
- HSF1 (heat shock transcription factor 1)
- IQGAP1 (IQ motif containing GTPase activating protein 1)
- KSR1 (kinase suppressor of ras 1)
- KSR2 (kinase suppressor of ras 2)
- LRRK2 (leucine rich repeat kinase 2)
- MAP2K4 (mitogen-activated protein kinase kinase 4)
- MAP3K10 (mitogen-activated protein kinase kinase kinase 10)
- MAP3K11 (mitogen-activated protein kinase kinase kinase 11)
- MAP3K15 (mitogen-activated protein kinase kinase kinase 15)
- MAP3K20 (mitogen-activated protein kinase kinase kinase 20)
- MAP3K21 (mitogen-activated protein kinase kinase kinase 21)
- MAP3K4 (mitogen-activated protein kinase kinase kinase 4)
- MAP3K5 (mitogen-activated protein kinase kinase kinase 5)
- MAP3K6 (mitogen-activated protein kinase kinase kinase 6)
- MAP3K7 (mitogen-activated protein kinase kinase kinase 7)
- MAP3K9 (mitogen-activated protein kinase kinase kinase 9)
- MAP4K2 (mitogen-activated protein kinase kinase kinase kinase 2)
- MAP4K3 (mitogen-activated protein kinase kinase kinase kinase 3)
- MAP4K5 (mitogen-activated protein kinase kinase kinase kinase 5)
- MAPK1 (mitogen-activated protein kinase 1)
- MAPK10 (mitogen-activated protein kinase 10)
- MAPK11 (mitogen-activated protein kinase 11)
- MAPK12 (mitogen-activated protein kinase 12)
- MAPK13 (mitogen-activated protein kinase 13)
- MAPK15 (mitogen-activated protein kinase 15)
- MAPK3 (mitogen-activated protein kinase 3)
- MAPK4 (mitogen-activated protein kinase 4)
- MAPK6 (mitogen-activated protein kinase 6)
- MAPK7 (mitogen-activated protein kinase 7)
- MAPK8 (mitogen-activated protein kinase 8)
- MAPK8IP3 (mitogen-activated protein kinase 8 interacting protein 3)
- MAPK9 (mitogen-activated protein kinase 9)
- MAPKAPK2 (MAPK activated protein kinase 2)
- MAPKAPK3 (MAPK activated protein kinase 3)
- NFKB1 (nuclear factor kappa B subunit 1)
- NLK (nemo like kinase)
- NPR2 (natriuretic peptide receptor 2)
- PABPN1 (poly(A) binding protein nuclear 1)
- PAK3 (p21 (RAC1) activated kinase 3)
- PEA15 (proliferation and apoptosis adaptor protein 15)
- PLVAP (plasmalemma vesicle associated protein)
- POU4F2 (POU class 4 homeobox 2)
- RAF1 (Raf-1 proto-oncogene, serine/threonine kinase)
- RIPK1 (receptor interacting serine/threonine kinase 1)
- RIPK2 (receptor interacting serine/threonine kinase 2)
- SCG2 (secretogranin II)
- SPAG9 (sperm associated antigen 9)
- TLR3 (toll like receptor 3)
- TLR7 (toll like receptor 7)

Genes annotated directly: involved in, IBA (12):
- ARAF (A-Raf proto-oncogene, serine/threonine kinase)
- MAP2K2 (mitogen-activated protein kinase kinase 2)
- MAP2K6 (mitogen-activated protein kinase kinase 6)
- MAP3K1 (mitogen-activated protein kinase kinase kinase 1)
- MAP3K14 (mitogen-activated protein kinase kinase kinase 14)
- MAP3K2 (mitogen-activated protein kinase kinase kinase 2)
- MAP3K3 (mitogen-activated protein kinase kinase kinase 3)
- MAP3K8 (mitogen-activated protein kinase kinase kinase 8)
- MAP4K4 (mitogen-activated protein kinase kinase kinase kinase 4)
- MINK1 (misshapen like kinase 1)
- TAOK2 (TAO kinase 2)
- TNIK (TRAF2 and NCK interacting kinase)

Further genes annotated to more specific terms (19):
CTSH DAXX EGF FGF10 FGF23 HTR2B ITGAV JUN MAP2K3 MAP2K5 MAP2K7 MAP3K12 MAP3K13 MAP4K1 MAPK14 MAPK8IP1 MAPK8IP2 SOX9 WNK4
